Gene list: PMC10977574__F9
Species: Homo sapiens
Database: Harmonizome dataset PFOCR Pathway Figure Associations 2024
Description: Core-compound-core key target-core pathway (Pathway Figure Optical Character Recognition, )
Study: PMC10977574
Link: https://pfocr.wikipathways.org/figures/PMC10977574__F9.html
Set type: pathway
Association: protein-pathway associations extracted from figures in published literature
Measurement: association by literature curation

Genes (37):
ALK AR BCL2 CD38 CDK2 CTSB EGFR ESR1 F2 GRM5 HDAC1 HMGCR IL6 JAK1 JAK2 KDR LCK MAPK3 MDM2 MMP1 MMP2 MMP3 MMP9 MTOR NFKBIA
PIK3CA PIK3CG PIK3R1 PPARG PTGS2 PTK2 PTPN11 SRC TERT TNF TP53 XIAP
